microRNA set: mir-1892
Organism: Mus musculus
Source: miEAA, miRBase Family precursor

microRNAs (1):
- mmu-mir-1892
